Organism: Xenopus tropicalis
Source: Alliance of Genome Resources disease annotations
Evidence codes: IEA electronic annotation

Associated genes (1):
- tubb6 (tubulin beta 6 class V): implicated via orthology, IEA based on TUBB6 (Hsa)

Disease: congenital facial palsy with ptosis and velopharyngeal dysfunction
A syndrome characterized by variable congenital nonprogressive bilateral facial palsy, velopharyngeal dysfunction, and ptosis, without limitation of ocular abduction, limb abnormalities, or impaired cognition that has material basis in heterozygous mutation in the TUBB6 gene on chromosome 18p11.
Identifier: DOID:0070743
Synonyms: FPVEPD; TUBB6-related condition
Parent terms: is a autosomal dominant disease; is a facial paralysis; is a syndrome
